Organism: Homo sapiens
Source: ChEA3 tissue library, muscle
Content: genes co-expressed with the factor in samples of this tissue

Co-expressed genes (300):
CELF4, CHST5, RP11-473P24.2, OR9Q1, AC091493.1, SEC63P2, ELAVL3, RPGRIP1, FFAR2, RP11-350G24.2, RPS3AP46, MINAR2, UBTFL9, TTLL5, OR8B5P, HMGN1P14, AC073055.2, GPR35, RP11-428P16.3, GSTT4, CYCSP35, TBR1, FABP5P3, GPR85, RNASEH2B,
KRTAP5-4, KB-1980E6.2, MTHFD2P1, NIFKP4, MSI1, EEF1A1P31, PGBD4, SCUBE1, RP11-480O10.2, SLC22A9, TNFRSF13C, MIR9-1HG, RP11-93O17.2, RP1-34L19.1, SLX4IP, SULT1A1, RP11-354K4.1, GDPGP1, CD3G, HNF1B, RP11-134C1.1, MS4A2, PDGFA, OPRK1, RP11-334E6.2,
BCDIN3D, PCDHB1, RP11-159K7.1, AC012306.2, RHD, MYADML, WNT3, ADRB1, CELF5, PPIL6, GCM1, EFR3B, ANKS1B, TTC39C, RP11-809N8.5, RP11-43P5.1, WDR43, CNR2, USP27X, CNDP1, ZNF688, SPATA17, RP11-113I24.1, NDFIP1P1, MARVELD2,
ZNF333, PAK3, MPZL3, SHH, HMGB1P32, CCR4, SFI1, CRB1, ACVR2A, GRM3, GEMIN6, CCNB3P1, LILRB1, RP11-484L7.1, KLLN, SRGAP1, RP11-680E19.1, SLC25A48, PPIE, MYO3B, IL5RA, PAX1, RP11-548H18.2, ZNF285, KIAA1210,
SRGAP2B, RIT1, FARSBP1, ZNF286B, SYT14, PAX5, FAM76A, TYR, RP5-928E24.4, ABC7-42418200C9.1, CAPN12, AC006989.2, STK31, GARIN2, RP11-563H6.1, SLC13A5, GPM6A, SLC60A2P1, RAD51C, SLC26A4, PLD5, ZNF66, CMB9-22P13.1, RP5-994D16.11, NMD3,
LLNLF-187D8.1, ANKS4B, RP11-628J14.1, MMACHC, GPATCH2, LCMT2, TEDDM1, SCYL3, RP11-986E7.2, EXPH5, ZNF397, CTSLP2, GABBR2, DCD, MTATP6P2, ARHGEF26, ZNHIT1, TRIM41, PPIAL4G, OR8B7P, CTD-2062F14.2, TOX4, PRDM1, SPATA4, MIXL1,
CTD-2521M24.4, PPM1N, MSR1, OR8V1P, RBM22P2, RGS12, RP11-200A13.1, SHOX, MARVELD3, MTND5P21, RP11-329N22.2, RP11-617J18.1, RP13-93L13.2, OR5T3, DCUN1D3, MMAB, CCNI2, RPS23P8, ERCC4, RUNX3, HTATSF1P1, DPP6, TTYH1, CFAP157, RP11-358L22.2,
ZNF578, RP11-24B13.2, TIMM50, RGS16, STPG1, ZNG1C, ZNF462, HS3ST1, KATNBL1P1, SAG, GPLD1, B3GAT2, NAALADL2, FANK1, SLC24A2, AC005752.10, KCNJ3, RP11-404E12.1, EMX2, RIC8B, HNRNPA1P40, RP11-344L13.1, Z97634.3, LRTM1, CREG2,
OPRPN, ADH6, RP11-290O12.1, OR7E41P, ZNF284, SH2D3A, NEUROD1, AC012497.2, AC006509.7, RP11-179A10.2, ALG14, OR4K15, RNFT2, MON1B, MTND5P7, PAX6, MSX1, SELENOWP1, RP11-390K5.1, AC008686.1, SCLY, RPS6P7, RP3-499B10.3, BAG4, UBXN6,
C16orf54, EYA1, APOBEC3D, RAX, RP11-362I1.2, RP1-190J20.2, PSD4, RPS20P35, OR6C65, RP11-38O14.6, RPSAP48, ZC3H8, RP11-814E24.1, ELAPOR1, RPS20P2, ZNF26, AMER3, OR4K16P, DAPL1, CEP41, SOX2, RP11-66N5.2, VSX2, CLDN16, CSAG1,
TRIM56, SPACA1, CDH19, PIWIL3, ZBTB8A, YIPF4, GTF2IP13, C10orf67, SLC3A1, USP8, RP11-107P7.2, AGBL2, OR6C74, CPB1, RP11-566K19.8, ZNF527, RPLP0P2, RP11-567B20.2, LIPH, MYO15A, RP11-324H7.1, ZNF971P, CDH7, EFCAB11, RP11-483E23.3,
RIPPLY3, ELAVL4, TRIM38, CLRN1, RPS14P4, EI24P1, COMMD4, PIGCP2, OR4A3P, OR5BN1P, PRRG3, OR7E55P, SLC5A5, RPS6KA6, NPAS3, RP11-104C4.6, AFMID, EIF4BP4, ZBTB8B, AC016700.6, ELL2P3, CRIPTO3, MTND1P23, PCDHA5, RP11-694O4.1

Transcription factor: RHOXF2B (Rhox homeobox family member 2B)
